Relations of Homo sapiens ORC4 in MSigDB transcription factor motif sets, through Pathway Commons

ORC4 has its expression controlled by EGR1; EGR2; EGR3; EGR4; ETS1; ETS2; FOXA2; FOXI1; FOXJ1; FOXJ2; FOXO4; MAZ; MECOM; MEF2A; ONECUT1; PCBP1; PITX2; SP1; SPI1; STAT5A; TP53; ZIC2.